Gene list: MP_DECREASED_HIPPOCAMPUS_PYRAMIDAL_CELL_NUMBER
Species: Mus musculus
Database: MSigDB 2026.2.Mm, Mammalian Phenotype Ontology
Description: decreased number of the multipolar projection neurons in the hippocampus pyramidal cell layer
Exact source: MP:0009971

Members (9):
- Stam (signal transducing adaptor molecule (SH3 domain and ITAM motif) 1)
- Pou1f1 (POU domain, class 1, transcription factor 1)
- Nr4a3 (nuclear receptor subfamily 4, group A, member 3)
- Ctnna2 (catenin alpha 2)
- Clcn3 (chloride channel, voltage-sensitive 3)
- Epg5 (ectopic P-granules 5 autophagy tethering factor)
- Trib2 (tribbles pseudokinase 2)
- Tuba1a (tubulin, alpha 1A)
- Csf1 (colony stimulating factor 1 (macrophage))
